Gene set: Creutzfeldt-Jakob Disease, Sporadic
Species: Homo sapiens
Database: Harmonizome dataset DisGeNET Gene-Disease Associations
Link: https://www.disgenet.org/browser/0/1/0/C1852467
Set type: disease
Association: gene-disease associations curated from genetic association studies
Measurement: genetic association by data aggregation from genome-wide association and other genetic association studies

Genes (56):
- ABCB6 (ATP binding cassette subfamily B member 6 (LAN blood group))
- ACHE (acetylcholinesterase (Yt blood group))
- AIF1 (allograft inflammatory factor 1)
- APOE (apolipoprotein E)
- APP (amyloid beta precursor protein)
- AQP1 (aquaporin 1 (Colton blood group))
- AQP4 (aquaporin 4)
- BACE1 (beta-secretase 1)
- C4BPA (complement component 4 binding protein alpha)
- CALHM1 (calcium homeostasis modulator 1)
- CARD14 (caspase recruitment domain family member 14)
- CBLL2 (Cbl proto-oncogene like 2)
- CHI3L1 (chitinase 3 like 1)
- CRYAB (crystallin alpha B)
- CSF2 (colony stimulating factor 2)
- CTSD (cathepsin D)
- CTSS (cathepsin S)
- ENO1 (enolase 1)
- ENO2 (enolase 2)
- GFAP (glial fibrillary acidic protein)
- GPI (glucose-6-phosphate isomerase)
- GRM8 (glutamate metabotropic receptor 8)
- HBA1 (hemoglobin subunit alpha 1)
- HBA2 (hemoglobin subunit alpha 2)
- HECTD2 (HECT domain E3 ubiquitin protein ligase 2)
- LAMC2 (laminin subunit gamma 2)
- MAPT (microtubule associated protein tau)
- MDH1 (malate dehydrogenase 1)
- MLKL (mixed lineage kinase domain like pseudokinase)
- MPRIP (myosin phosphatase Rho interacting protein)
- MT-ND4 (mitochondrially encoded NADH dehydrogenase 4)
- MT-ND5 (mitochondrially encoded NADH dehydrogenase 5)
- MUL1 (mitochondrial E3 ubiquitin protein ligase 1)
- MVK (mevalonate kinase)
- NEFL (neurofilament light chain)
- PARK7 (Parkinsonism associated deglycase)
- PLCXD3 (phosphatidylinositol specific phospholipase C X domain containing 3)
- PRDX2 (peroxiredoxin 2)
- PRKN (parkin RBR E3 ubiquitin protein ligase)
- PRND (prion like protein doppel)
- PRNP (prion protein (Kanno blood group))
- PTGS1 (prostaglandin-endoperoxide synthase 1)
- RARB (retinoic acid receptor beta)
- RASA2 (RAS p21 protein activator 2)
- RIPK3 (receptor interacting serine/threonine kinase 3)
- RPSA (ribosomal protein SA)
- RYR2 (ryanodine receptor 2)
- S100B (S100 calcium binding protein B)
- SMUG1 (single-strand-selective monofunctional uracil-DNA glycosylase 1)
- SNCA (synuclein alpha)
- SPRN (shadow of prion protein)
- STMN2 (stathmin 2)
- TMEM119 (transmembrane protein 119)
- TSPO (translocator protein)
- YWHAH (tyrosine 3-monooxygenase/tryptophan 5-monooxygenase activation protein eta)
- ZBTB38 (zinc finger and BTB domain containing 38)
